# regulation of mononuclear cell proliferation (GO:0032944)

Organism: Rattus norvegicus
Source: miEAA, GO Annotations indirect mature

microRNAs (1):
rno-miR-34a-3p
